Set: Haim-Munk syndrome ORPHA:2342
Species: Homo sapiens
Database: Enrichr library Orphanet Augmented 2021
Set type: genes associated with a disease
Resource: http://www.orphadata.org/

Genes (101):
GSDMD, SLC7A7, ADGRE2, PTPRC, GPR141, EVI2B, STAT6, APOBEC3C, CD86, TRIM38, PIK3CG, PSMB8, NABP1, NCF2, LYN, TLR1, CD74, TMEM106A, IQGAP1, CAPG, TMEM154, CLEC2B, CRYBG1, IL7R, IL4R,
SLC43A3, LGALS9, HPSE, PLSCR1, CTSC, NMI, CD40, SLFN13, TRIM22, IFI30, IFI16, ICAM1, SAMD9L, DOCK2, CASP1, GNA15, SPN, TRIM34, PARP14, CGAS, ERAP1, IDO1, TNFAIP8, CD68, SP140L,
CASP10, IRAK3, KCNE3, RAC2, CARD6, CTSS, HACD4, MILR1, ARPC1B, OSBPL3, PTAFR, S100A4, DHRS9, RAB38, SRGN, PLAC8, ETV6, THEMIS2, MSN, SERPINB1, TLR6, IL1B, PARP4, PRDM1, APOL6,
PLAUR, MX2, DAPP1, SLC37A2, SP100, APOBEC3D, ARHGDIB, ARHGAP25, SLFN12, IKBKE, GLIPR1, APOBEC3G, CASP8, FXYD5, SLAMF7, ADAM28, MOB1A, PTPN2, MLKL, LY75, KLHL6, PSMB9, FYB1, CASP4, CARD16,
SAMHD1
